ATP-binding cassette transporter G2 (ABCG2)
Therapeutic Target Database, successful target

Gene: ABCG2
Synonyms: Urate exporter; Placenta-specific ATP-binding cassette transporter; Mitoxantrone resistance-associated protein; MXR; CDw338; CD338; Breast cancer resistance protein; BCRP1; BCRP; ABCP
Class: ABC transporter
Function: Plays a role in porphyrin homeostasis as it is able to mediates the export of protoporhyrin IX (PPIX) both from mitochondria to cytosol and from cytosol to extracellular space, and cellular export of hemin, and heme. Xenobiotic transporter that may play an important role in the exclusion of xenobiotics from the brain. Appears to play a major role in the multidrug resistance phenotype of several cancer cell lines. Implicated in the efflux of numerous drugs and xenobiotics: mitoxantrone, the photosensitizer pheophorbide, camptothecin, methotrexate, azidothymidine (AZT), and the anthracyclines daunorubicin and doxorubicin. High-capacity urate exporter functioning in both renal and extrarenal urate excretion.

Drugs by highest clinical status
Approved: Sulfasalazine (inhibitor)
